# embryonic/larval fat body tracheal branch

Organism: Drosophila melanogaster
Source: FlyBase phenotype annotations (phenotypic class, or the anatomical structure affected)

Embryonic/larval trachea that branches from the transverse connective and tracheates the fat body.

Genes whose perturbation gives this phenotype (1):
- rhea (rhea): rhea<13-8> (somatic clone) PMID:16720877

Identifier: FBbt:00000340
Synonyms: c branch; larval fat body branch
Parent terms: is a embryonic/larval tracheal section; is a primary tracheal branch
